Disease: mitochondrial complex V (ATP synthase) deficiency nuclear type 5
Species: Mus musculus
Database: Alliance of Genome Resources disease annotations
Description: A mitochondrial complex V (ATP synthase) deficiency that has material basis in homozygous mutation in the ATP5F1D gene on chromosome 19p13.3.
Identifier: DOID:0070463
Synonyms: ATP5F1D-RELATED CONDITION; MC5DN5; MITOCHONDRIAL COMPLEX V (ATP SYNTHASE) DEFICIENCY, ATP5F1D TYPE
Parent terms: is a autosomal recessive disease; is a mitochondrial complex V (ATP synthase) deficiency
Evidence codes: IEA electronic annotation

Associated genes (1):
- Atp5f1d (ATP synthase F1 subunit delta): implicated via orthology, IEA based on ATP5F1D (Hsa), ATPsynδ (Dme)
